# trachea morphogenesis (GO:0060439)

Organism: Drosophila melanogaster
Source: FlyEnrichr library GO Biological Process 2018
Set type: genes annotated to a Gene Ontology biological process

Genes (9):
Nsf2, GckIII, verm, reb, exp, Ccm3, kkv, Fhos, Atpalpha
